# lipid homeostasis (GO:0055088)

Organism: Danio rerio
Source: FishEnrichr library GO Biological Process 2018
Set type: genes annotated to a Gene Ontology biological process

Genes (17):
abhd4, abhd8a, abhd8b, acox1, acox3, acoxl, fis1, nr1h3, nr1h4, nr1h5, ormdl1, ormdl2, ormdl3, pnpla2, pnpla3, psmd10, tlcd3ba
